Transcription factor: ZNF85 (zinc finger protein 85)
Species: Homo sapiens
Database: TFLink, small- and large-scale evidence

Targets (276):
HSD17B11, PTCH1, SAT2, NCOR2, NFKBIZ, ATXN2, ARIH1, KLHDC1, CDIPT, ATP1B1, NDUFS3, RIC8A, ABCD3, RNF20, EHBP1, PSMB4, FAM184A, SUPT7L, TAF6, NAXE, ITGA2B, PGAP4, NAPA, PLCXD1, LTN1,
GIN1, CFAP298-TCP10L, CFAP298, ABRACL, PLPP3, DTD2, SMG8, SELENOH, SLC11A2, RAMAC, SRSF3, TBC1D19, THAP10, CREB5, TMEM242, COX16, VIM, DOCK5, HACD2, EGFR, DMAP1, BMS1, BANF1, VARS2, PHIP,
MDM2, RTEL1-TNFRSF6B, OLFM1, ZKSCAN2, ZNF566, GOLGA7, RCAN1, EIF1AD, EIF4A1, ZC3HC1, EIF4ENIF1, DNAJC12, LIAT1, PCLAF, PSME3, SF3B6, NSA2, NME1, PI4K2A, IPO4, NRCAM, MEGF8, ZNF221, ASAH2B, FRA10AC1,
MEST, DNAJC14, ETS1, C17orf75, OTUD7B, ZNF791, TOR1AIP1, CLASP1, NRTN, EFCAB7, AP3S2, SYBU, MNAT1, ALDH1A2, KDM5A, HMGCR, UBE2V1, SCP2, RNF181, TMEM82, DSTYK, ENGASE, PHACTR1, STMN3, INTS12,
POLR3B, ABCB9, CDK16, ADAP2, CGGBP1, KLHL20, SLC71A3P, DNAJC25-GNG10, DPY19L4, HOXC4, ANO8, ACAD8, DLG2, TEFM, GFM2, PPRC1, PDXK, TMEM41A, ASXL2, ZNF227, KLHL5, GGA3, CDK5RAP1, ZBTB45, BET1L,
EEIG2, PIGT, SLC71A2, KBTBD4, OSBPL9, SEC22B, TRIP4, MTR, PITX2, ZKSCAN4, ZKSCAN8, MTERF4, PCDH7, OSGEPL1, TTK, PAIP1, NPLOC4, CAPZA2, R3HDM2, STX16-NPEPL1, PPIP5K2, DDX55, CCDC9, MED23, SLC25A18,
PIK3CB, EIF5, EIF3F, DYRK1A, ZNF490, GRAMD1B, LRRC49, PRKCE, DNAJB7, RPL37, MTIF2, STX18, MLEC, PDE4B, MRPL30, HMGB1, PKD2L2, AURKAIP1, WDR11, SUCLG1, OCRL, VPS51, GABPB2, GBA1, GTF3A,
INTS14, C3orf38, GSTCD, FLT3LG, VPS25, MEF2C, BCO2, MITD1, ACSM3, ITGB3BP, C12orf76, LSG1, ZNF302, TNFRSF10B, GTF3C5, ALG10, NUP54, TSPAN10, ACTG1, MRPL44, CENPL, MTMR9, MAN1B1, MED18, SHBG,
SEC23IP, DNAJC25, TGS1, DARS2, STX16, MPP7, FAM228B, TMEM68, ZNF839, DPP9, TMEM106B, SNX27, TMEM79, URI1, SGK1, MID2, RPS7, C2orf15, RTEL1, SLC24A1, PYGB, ZNF579, ZNF689, NME2, TIAM2,
MRPL40, SLC4A1AP, KDELR1, MORF4L2, PAXBP1, SF3A3, CDC14A, NABP2, SPESP1, TARS2, CDC42SE1, BFSP1, SMG5, SEPTIN11, PCGF2, TASOR2, EFNB3, ZUP1, SEC13, HOMER2, PLOD2, SLC33A1, EMC4, NDUFS7, TVP23B,
DRG2, WDR24, CIT, HNRNPLL, GRB2, THYN1, ENPP3, FAM186B, USPL1, GTPBP3, NR1H2, CCDC77, IRX6, ASB5, ZNF224, HIRA, LMAN2, GTF2H4, GTPBP2, POLDIP3, MAN2C1, HNRNPA1, TTI2, OGFOD2, TIPRL,
IRF3
